left lung development
Mus musculus, Gene Ontology annotations

The biological process whose specific outcome is the progression of a left lung from an initial condition to its mature state. This process begins with the formation of the left lung and ends with the mature structure. The left lung is the lung which is on the left side of the anterior posterior axis looking from a dorsal to ventral aspect.

Identifier: GO:0060459
Synonyms: left pulmonary development
Parent terms: is a lung development
Child terms with annotated genes: left lung morphogenesis (3)
Aspect: biological process
Evidence codes: IMP mutant phenotype

Genes annotated directly (1):
- Shh (sonic hedgehog signaling molecule): acts upstream of or within, IMP (results in development of left lung) PMID:10500184

Further genes annotated to more specific terms (3):
- Cfc1 (cryptic, EGF-CFC family member 1)
- Nodal (nodal growth differentiation factor)
- Pitx2 (paired-like homeodomain transcription factor 2)
